Organism: Drosophila melanogaster
Source: TFLink, small-scale evidence

Targets (1):
- Gbeta76C (G protein beta subunit 76C): electrophoretic mobility shift assay [REDfly]; PMID 12900454, 20965965

Transcription factor: Pph13 (PvuII-PstI homology 13)
